Organism: Mus musculus
Source: Gene Ontology annotations
Aspect: biological process
Evidence codes: IBA biological aspect of ancestor; IDA direct assay; IEA electronic annotation; ISO sequence orthology; ISS sequence or structural similarity; TAS traceable author statement

Genes annotated directly (8):
- Dgat2: involved in, IDA PMID:23066022
- Gpam (glycerol-3-phosphate acyltransferase, mitochondrial): involved in, ISS; ISO
- Mogat1 (monoacylglycerol O-acyltransferase 1): acts upstream of or within, IDA PMID:12077311 | involved in, IBA
- Mogat2 (monoacylglycerol O-acyltransferase 2): acts upstream of or within, IDA PMID:12576479; IDA PMID:14966132 | involved in, IBA
- Pla2g15 (phospholipase A2, group XV): involved in, IDA PMID:17626977
- Plce1 (phospholipase C, epsilon 1): involved in, ISS; IEA; ISO
- Plpp1 (phospholipid phosphatase 1): acts upstream of or within, TAS PMID:10425403; TAS PMID:8702556
- Pnpla2 (patatin-like phospholipase domain containing 2): involved in, IDA PMID:23066022

GO term: diacylglycerol biosynthetic process
The chemical reactions and pathways resulting in the formation of diacylglycerol, a glyceride in which any two of the R groups (positions not specified) are acyl groups while the remaining R group can be either H or an alkyl group.
Identifier: GO:0006651
Synonyms: diacylglycerol anabolism; diacylglycerol biosynthesis; diacylglycerol formation; diacylglycerol synthesis; diglyceride biosynthesis
Parent terms: is a diacylglycerol metabolic process; is a acylglycerol biosynthetic process
